Organism: Homo sapiens
Source: Harmonizome dataset DisGeNET Gene-Disease Associations
Set type: disease
Association: gene-disease associations curated from genetic association studies
Measurement: genetic association by data aggregation from genome-wide association and other genetic association studies

Genes (13):
KIF1A, NT5C2, ADSL, GPHN, ADK, XDH, SUOX, PNP, MOCS1, AOX1, GLUL, MOCS2, ADA

Set: Combined Molybdoflavoprotein Enzyme Deficiency
Link: https://www.disgenet.org/browser/0/1/0/C0268119
